# GRINA

Organism: Homo sapiens
Source: miEAA, miRTarBase mature

microRNAs (46):
hsa-miR-7111-5p, hsa-miR-296-3p, hsa-miR-6794-5p, hsa-miR-6827-5p, hsa-miR-3202, hsa-miR-3127-5p, hsa-miR-106b-3p, hsa-miR-3918, hsa-miR-7-5p, hsa-miR-34a-5p, hsa-miR-4665-5p, hsa-miR-3179, hsa-miR-4271, hsa-miR-6859-3p, hsa-miR-4525, hsa-miR-24-3p, hsa-miR-5010-5p, hsa-miR-4747-5p, hsa-miR-4447, hsa-miR-92a-2-5p, hsa-miR-3689d, hsa-miR-4472, hsa-miR-5698, hsa-miR-548ao-3p, hsa-miR-625-5p,
hsa-miR-1275, hsa-miR-6799-5p, hsa-miR-125b-5p, hsa-miR-3065-3p, hsa-miR-4518, hsa-miR-4723-5p, hsa-miR-3667-5p, hsa-miR-4290, hsa-miR-5196-5p, hsa-miR-1266-5p, hsa-miR-6134, hsa-miR-1343-5p, hsa-miR-4725-3p, hsa-miR-939-5p, hsa-miR-383-3p, hsa-miR-6851-5p, hsa-miR-4716-3p, hsa-miR-6780b-5p, hsa-miR-10b-5p, hsa-miR-6825-5p, hsa-miR-6870-5p
